GO term: bone remodeling
Species: Sus scrofa
Database: Gene Ontology annotations
Description: The continuous turnover of bone matrix and mineral that involves first, an increase in resorption (osteoclastic activity) and later, reactive bone formation (osteoblastic activity). The process of bone remodeling takes place in the adult skeleton at discrete foci. The process ensures the mechanical integrity of the skeleton throughout life and plays an important role in calcium homeostasis. An imbalance in the regulation of bone resorption and bone formation results in many of the metabolic bone diseases, such as osteoporosis.
Identifier: GO:0046849
Synonyms: bone remodelling
Parent terms: is a tissue remodeling
Child terms with annotated genes: ossification involved in bone remodeling (1); bone resorption (6)
Aspect: biological process
Evidence codes: IBA biological aspect of ancestor; IEA electronic annotation; ISS sequence or structural similarity

Genes annotated directly (2):
- EFNA2 (ephrin A2): involved in, IBA; IEA
- GJA1 (gap junction protein alpha 1): involved in, IEA; ISS

Genes annotated directly: involved in, IEA (6):
EPHA2, HTR1B, LGR4, P3H4, SPP2, TRAF6

Further genes annotated to more specific terms (6):
- GPR55 (G protein-coupled receptor 55)
- PTK2B (protein tyrosine kinase 2 beta)
- PTN (pleiotrophin)
- RAB3D (RAB3D, member RAS oncogene family)
- SRC (SRC proto-oncogene, non-receptor tyrosine kinase)
- TPP1 (tripeptidyl peptidase 1)
